Nucleotide Sugars Metabolism
Mus musculus, PathWhiz, Enrichment Map gene sets

Identifier: PW000031
Note: members projected from human orthologs

Genes (8):
- Gale (galactose-4-epimerase, UDP)
- Galk1 (galactokinase 1)
- Galt (galactose-1-phosphate uridyl transferase)
- Gck (glucokinase)
- Pgm1 (phosphoglucomutase 1)
- Ugdh (UDP-glucose dehydrogenase)
- Ugp2 (UDP-glucose pyrophosphorylase 2)
- Uxs1 (UDP-glucuronate decarboxylase 1)
